abnormal heart left ventricle pressure
Rattus norvegicus, Rat Genome Database, Mammalian Phenotype annotations

any anomaly in the pressure within the left cardiac ventricle

Identifier: MP:0010754
Synonyms: abnormal heart left ventricular pressure
Parent terms: is a abnormal heart ventricle pressure
Child terms with annotated genes: increased left ventricle diastolic pressure (1); increased left ventricle systolic pressure (1); decreased left ventricle systolic pressure (1); decreased left ventricle developed pressure (1)

Genes whose perturbation gives this phenotype (1):
- Lepr (leptin receptor): PMID:33568522

Further genes annotated to more specific terms (3):
- Il1rl2 (interleukin 1 receptor-like 2)
- Il36rn (interleukin 36 receptor antagonist)
- Ttn (titin)
